Organism: Homo sapiens
Source: Harmonizome dataset JASPAR Predicted Human Transcription Factor Targets 2025
Set type: transcription factor
Association: target gene-transcription factor associations predicted using known transcription factor binding site motifs
Measurement: association by computational motif search

Genes (2500):
H4C15, H3C7, NUDT13, PRR20E, RARB, ASMT, CDH19, PRKCH, COLEC11, TSC22D2, IL9R, H2BC4, HNRNPCL4, CENPS-CORT, PKD2L2, SLCO1B1, IRGM, VCAM1, XCR1, C1QTNF7, SLCO1B3-SLCO1B7, TCIM, TRIM64C, GRID2, EHD3,
TENT2, SNX11, CHRFAM7A, MSANTD3-TMEFF1, NFKBID, OR12D2, MARCHF2, LRTM1, ADH7, PXDNL, FANCG, SLC38A1, PNKD, OR6T1, KCTD20, IGSF6, MED12, CHMP4B, RNF13, OR10X1, RNF7, OR2B2, PCNX4, TRAPPC8, PRRC2B,
OR2H2, CORO7-PAM16, MBD1, HRH4, SSB, GCNT2, SGK3, TMC1, SPDYE16, OGN, PLCG2, DIDO1, RPL15, FETUB, MUSK, TRIM6-TRIM34, MAP2K4, FAM153A, RBM14-RBM4, RHBDD2, APOL6, MUC20, PFKFB2, STIM2, OR5M10,
TRIM64B, ANAPC15, RGPD1, LGMN, SPANXA2, CFAP97D1, PTPRC, SPAG1, CAPN14, KRTAP1-5, TRAF3IP2, MIURF, SCP2D1, EEF1AKMT4-ECE2, MNDA, PLAAT4, LGALS3, REG4, POLR3B, MDFIC, HNF1A, PARL, NECAP1, NANOGNB, MYH8,
CXCL10, ANKS4B, ZNF207, SEC62, CAMSAP2, OR9A4, PXT1, CD1C, CPNE9, C8B, PCDHA10, ZNF83, TUBA4A, NAA15, TNFRSF17, PCDHGA5, M6PR, COL4A2, CTAGE1, BPNT1, OPRM1, PLPP6, FGB, NBPF4, PPIAL4E,
GRM3, TOX4, SST, HSPB2, TRIM64, RGL4, ABI3BP, PCDHGA11, JAM3, SLC7A11, OPN1MW3, ADD3, TAAR9, SLC39A13-AS1, ST18, CD99, OR13F1, NPEPPS, ZNF254, OR2A7, DNAJC15, FABP12, FAM133A, CLEC3B, RUNX2,
ASPN, KRTAP13-1, ZNF705D, IFI35, ADGRD1, CEACAM21, KRTAP9-3, CDC7, CASS4, DEFB103A, TMEM39B, ACSM5, OR1J1, XIAP, THEMIS, TTC8, CASP4, CLEC4E, ZNF100, FMO3, PCBP1, ORAI2, SLC22A7, CNGB3, TRPM8,
RBM27, LIFR, GTF2E2, PMCH, LRRC70, MRPL37, DAOA, ADGRF1, GYS2, LCE3B, OR8D1, MAP1LC3A, CRADD, OR52A5, TSPAN33, IFT54, MYG1, OR5T3, CSTF3, OR6Q1, FGG, TINAGL1, LHFPL2, PIH1D2, NKAPD1,
CYP2J2, FAM25G, F12, DDX19B, AARS1, HNMT, GSTA4, H2AC11, MPZ, ZNF99, DHX34, TRDN, ODF2L, NR5A2, GLTPD2, PALMD, CAPSL, SPSB4, NLRP2, SETD4, OR2T34, MMP9, FBXW12, KRCC1, OR52A1,
ANKRD55, TOGARAM2, OR52N4, PMEL, SLC27A1, HSBP1, CD200R1, MPC1L, SULT1C4, MLST8, CD2, PRAMEF14, PRAMEF13, CCM2, NIT2, TEX47, PSMB4, CCL2, KRTAP1-3, LAP3, CHMP7, ZNF226, PKD1L2, EFCAB9, OR2T5,
EMB, CDRT4, STOML3, LRRC31, TRIM9, TEX13D, DCT, PLBD2, PPP2R2B, OR4N2, MED7, PRKAB2, TMEM236, PPP1R15A, OR2T35, CUZD1, AMPD2, GABPB2, GPR15LG, RBL2, HACD4, PDE4D, ZNF69, RFX2, SGPP2,
CCKAR, UTP11, FOXD4L4, IYD, CXXC1, OSBPL6, TRIM56, OR8I2, PCNA, CDS2, XIRP2, KCNJ16, IL7R, NACA2, RAMP1, KLF7, DTWD1, FAM227B, MLIP, DTD1, TMPRSS4, ZNF724, LIMK1, IFIT1, SERPINA2,
FIRRM, PRCP, GTPBP10, PITRM1, HLA-DRB1, SEMG1, FEZ2, CLEC1B, CPNE6, HLA-DRB5, LRRC37A2, CT55, PSMC2, OCM, OR5I1, PAK4, CST11, VAPB, KRTAP17-1, CPLX2, MICA, SLC10A5, ZNF700, KRTAP5-11, FANCC,
ZNF714, SFXN1, PLGRKT, TAF11L11, CST9L, ZNF713, NANOS3, HECTD2, PMPCB, UNC93A, CD40LG, PRP4K, PPIAL4H, DDX52, RNF217, DDI2, SPNS1, SLC7A8, FCER1G, PMM1, NENF, SNX31, LRP12, RAB43, OBP2A,
SYNGAP1, MYH15, OR2T4, FGF13, CFP, CFAP206, HELQ, MRPS18C, PPIAL4D, PPIAL4G, ATG10, LRIT2, ARMH2, BPIFA3, LELP1, OR10G3, PLAU, RAB40A, BTLA, NTS, ADTRP, HLA-DQB2, CHAMP1, CASP12, BLOC1S1,
DPT, ZNF474, SRGAP2, GREM1, EI24, PGM5, DMTF1, OR51L1, OR2L13, EBLN2, OR51G2, OR4S2, RNASE12, RASL12, KBTBD13, TEX53, ATAD3C, GOLGA6L22, GOLGA6L25, FGFRL1, MYL5, ICE1, AKR1C1, DAO, PRAMEF11,
SPTLC3, PSMA4, MELK, CRB1, OXA1L, ANKAR, ZNF518A, TMEM87A, PAGE4, TMEM101, AGR3, ARHGAP33, MFAP5, TMEM182, SLC67A2, GABRR3, ADAM29, QDPR, SPDYE18, MYO1A, PRPS1L1, PAPPA2, SYMPK, TMCO2, SPDYE8,
ZNF217, EIF3I, GLYATL2, MAN2B1, IFNL2, PLEKHO2, NEDD9, OR5AR1, G6PC2, ITPRIPL1, ADAM18, FAABTP, HDAC1, UBXN10, TSACC, DHRS1, VWA2, EXOSC7, OR2T11, ACOT2, ZNF770, HBG1, JAML, DPP7, ARHGAP11B,
ARHGAP11A-SCG5, RFTN2, FZD9, POU6F2, AMMECR1, KRTAP9-8, EIF1AY, TRMT9B, CAPN3, MRLN, CHMP1B, ESM1, NEBL, NAP1L3, ADAMTS4, BRSK1, VBP1, NDRG4, SCN3A, STX19, PRNP, AASDH, PRDX5, ACVR1B, RNF135,
CASP14, IL31RA, MANEA, PCYT1B, OR6S1, MCM8, NLRP2B, PTP4A1, SSU72L6, PROC, OR6N2, TARP, ADCK1, SPCS1, ZNF813, HAO2, ZNF492, GPSM3, TACO1, PLEKHG3, MYCN, MUC15, PIKFYVE, ARL9, ECHDC2,
SYCP2, OR7C2, RRAS, H2AC14, SPAM1, MOCS2, HOOK3, CALHM5, WDR41, INPP4A, RPS15A, MAP1LC3C, SORD, NUDT6, AFG2A, P3H1, PLA2G4F, SPINT2, CEP126, HCLS1, C1QTNF3, ATIC, PDCD2L, SLC29A1, MEP1A,
OR8H3, CRYGS, ZCRB1, SERPINI2, P2RY14, KLHL6, BTBD16, RAD54L2, LHX8, CDH20, PRKG2, CTSB, CSTPP1, NLRP1, CTAGE8, CLEC4C, CXCL17, OR5H15, MOGAT1, LIN28B, ZSCAN4, STMN3, RNASE8, OTUD6A, RAI1,
TRIM39-RPP21, TAC4, ASB17, USB1, MARCHF6, KCNMB3, GAA, GNL3, PPFIBP1, OR10H2, SMIM23, VMA21, PCSK2, SLN, RPL14, HSD17B4, RAB10, SLC16A1, PPAN-P2RY11, KLC3, PDP2, UQCRC1, TMEM214, UGT1A9, TSPAN18,
RUNX1, CDH17, RB1CC1, PHYHD1, EFHD1, FBXO40, TSEN15, FAM236C, LRRFIP2, TYMS, LHFPL5, S100Z, SNRNP200, MICB, MID2, EPX, RPL41, DDX10, MMAA, WDR5, BAHCC1, HDGF, OR4K13, MEPCE, ARHGEF7,
MGAT4C, INSIG2, STK17A, EIF4B, GABARAPL2, ZSCAN9, PLS3, SLU7, SYT9, KRT39, FAM149B1, OR6C65, OARD1, CHPT1, PDE8B, CENPH, DNAH10, CRNKL1, UQCRQ, UCHL1, LRGUK, TMEM165, LYZL2, ALG10B, TPRG1,
ELSPBP1, WFDC6, SNTB2, BTN2A1, TREML2, SPANXB1, GARIN6, CUL5, TNRC18, RGS16, MAGEB16, VANGL1, FABP1, ARPC3, MCTS2, SLC22A2, NRBF2, ACVR2B, GBP2, TECR, GLIPR1, CENPO, OCEL1, MMP1, ACY1,
CTNND1, MAP3K4, KCNJ6, FRY, PSMB7, RAPGEFL1, COX6A1, COX7C, ANXA10, OOSP4B, UBAP1, ZFP42, CDC42SE1, NIPAL3, NALF2, GPR18, TAB1, ATG101, SLC39A9, DGUOK, ARL11, CEACAM4, YOD1, PLA2G4A, STIP1,
CCDC18, DPPA3, AQP10, RNF180, CROCC, RAD17, CRHBP, TTF2, AADAT, PRAMEF10, SNORC, SECISBP2, PRORP, CER1, HMGCR, LRRC66, HEBP2, SMIM5, GLYAT, ATP1A4, GALNT18, TMEM209, ATP2A1, MANSC1, OR4F6,
HAVCR1, RPS13, MATN2, MRFAP1L1, ZNF718, OR51A4, TMEM60, IL2RA, OVCH2, ITGA2, ZNF675, MYO1H, RNF186, AP4S1, BTG4, MAGEB10, NPVF, NPRL3, DNASE2B, LGSN, CPAMD8, BDP1, HMHB1, ADNP2, SNX10,
GRPEL2, OR2H1, OR11A1, SEPTIN8, IL26, TRIM39, MTHFD2, TLE4, ACSM2A, MAGIX, MYO6, CYP2C9, TRUB1, OR5M9, KRTAP6-3, GSDMC, SMIM14, PCDHGA9, ARHGAP27, MPL, KRTAP22-1, TMEM156, CCN4, RASL11A, ZFC3H1,
PHACTR1, PRKCSH, KIF5A, PGAM4, ANO3, WDR70, COL10A1, C3AR1, ITIH1, FLACC1, ITGAL, HAO1, TAF1L, PIGL, PTRH2, SOX30, XKRX, LCN1, OR5B3, CCR6, FN3K, CNPY1, NHSL3, AOC2, SLC5A4,
ZPLD1, TXNIP, HMBS, C1GALT1C1L, HLA-DMB, GAD1, ACTBL2, S100A9, COX7B2, PRIM2, GPX6, NASP, IFITM2, ZNF581, ZNF580, MFSD2B, CFAP54, ZNF655, GASK1B, INO80B, FOXO3B, KIR3DL1, GARS1, PPT2, OR1N1,
ASCL4, ICOS, ATAT1, SULF1, EPHA3, VIT, SPAG4, ENTPD6, CTLA4, CTSA, PACRGL, CDC23, GOLGA8G, EBNA1BP2, EFEMP2, LSMEM1, SPEM3, OR1E2, EPC1, SPATA31G1, KLHL8, CXCL2, SLC6A14, S100A11, SPATA31H1,
TAS2R5, SETSIP, BBS1, TTLL10, JAKMIP2, MROH2B, GALP, ATP6V0A1, ERICH2, ZIK1, SENP8, MAP1B, MAP1S, TAF12, CYP3A43, UBN2, TRIB3, INS-IGF2, INS, SMOX, OR52B2, OR13A1, FABP7, OR8U3, GAS2L1,
CCT6A, AQP3, NLRC4, SCN1A, BDNF, PWP2, ZNF532, MIDEAS, IRAG2, NPIPB9, VAMP7, MCM3, OSBPL10, IL4R, AGFG1, CLCA1, SMPX, NCBP2L, GRIA2, FUT5, SF3A3, GSTP1, NBPF8, PNMA8C, FAM216B,
LOX, NR1I3, SEPHS2, CEACAM16, SLC4A9, EXOG, LDLRAD4, DNAH9, URGCP-MRPS24, GPR3, RNF123, TMOD3, RWDD2A, CTAGE9, ZNF416, CCL19, GOLGA6A, KIF7, EEIG2, HELZ, PDHA2, RPS3, SLC23A1, MAGEB4, PBDC1,
EFCAB3, TACR1, OR2S2, NACA, DCPS, GPC3, STAC, KRTAP1-4, CLIP4, DISP1, MS4A3, RCOR3, TNKS, ZNF705A, TPGS1, FCRLB, DDX5, DDX18, E2F8, SLC35C1, ARHGEF28, KRTAP19-3, GDAP1, EDDM3A, COPS3,
ACTG2, IL32, AGAP5, AGAP9, STEAP3, EIF2AK4, FDX1, APEX1, ISLR, MST1R, IL1B, TRPS1, EXOSC9, HJV, VLDLR, SAMSN1, MOGAT3, CST4, OR8J2, PARP8, OR56A4, IRAK3, HDAC11, KLHL12, DNAH14,
PRSS53, ZCCHC13, GLIPR1L1, CNFN, ALMS1, P2RY10, TNP1, SLC36A3, DEPDC1B, SQOR, TVP23C-CDRT4, AP5S1, TAL2, AKAP14, SLC40A1, PTHLH, LRRN4, FGF12, SMCO1, MSTN, CHEK2, DCAF15, DHFR2, RTP5, SERPINA9,
GSTA5, FBXW10, MED12L, CD244, PPIP5K2, LAMA4, ASCL3, TPD52L2, PIWIL3, SPOCK2, PDCL2, BOLA2B, RNASE1, ROBO1, NDUFB4, OR2T8, OR6N1, SPSB2, INHBC, TFAP2D, RABEPK, TNIP3, C5AR1, TMEM140, CGAS,
VPS28, REDIC1, KRTAP22-2, ZNF623, DMD, BIVM-ERCC5, BIVM, POGLUT2, RABGGTB, PSMG4, UBQLNL, ZNF577, ZNF358, ZNF440, MBD3L5, RGMB, FERD3L, YKT6, TEKT5, OR11H2, PON3, SLC15A5, OR51E2, OR51C1, SMAD1,
OR1L3, CSTB, MAGOHB, NOX1, GPR183, RLN3, COLEC10, KCNAB1, UGT1A10, MOGAT2, FDFT1, DUSP13B, KLKB1, NDNF, SRPK2, ZNF475, DNAH17, SERHL2, ZNF414, CDY1B, CDY2B, CTHRC1, MESD, HS3ST3B1, AGXT,
RBM3, SLC17A2, PRAMEF26, MYOZ3, MAN2A2, THUMPD3, MBNL1, DNAJC12, LSM5, TRAFD1, FAH, PCDHB7, RBMY1D, NME7, BLZF1, HERPUD1, ADCK2, RPL23, PRAMEF6, CD101, EPDR1, PPBP, LRRCC1, OR56B1, ACSL5,
EHBP1, CCDC82, JRKL, IDH3B, IGF1, SULT1B1, GSTM2, TMEM244, DSPP, FRRS1, SPMIP3, CASP10, MSL3B, CCL3L3, SLK, COL2A1, HEXIM2, CCL3, COL17A1, LY6E, SLC8B1, ZNF30, DRC2, PLCL2, CYP11A1,
SAA2, TCF7L2, SNRPE, NEURL3, BATF2, FCRL4, MRPS17, PLEKHO1, SNRPD2, CALCB, MDFIC2, DEFB136, TIRAP, CXCR5, CLVS1, DRAXIN, OR7G3, AVEN, UBA2, AMY2A, CCL15, TAS2R9, NPS, ANXA1, FCRL5,
EPB41L5, IL16, DCC, CNBD1, LHX5, HSPA14, MSANTD7, GRIA3, SIMC1, CFB, PSG8, SPRY1, NHLRC2, SPIRE2, KLHL41, ISY1-RAB43, GLYATL3, ZNF547, RPS6KB1, TUBD1, POLR3G, GKN2, WASH8P, OR4N4, GANAB,
SCOC, KRTAP20-2, RESF1, KIR3DL3, SCYGR4, BBOX1, IL4, LILRB4, SMIM20, HSPD1, KHNYN, NUPR1, GJA1, LPAR6, LCN12, PHGDH, GTF2I, INTS10, AKR1C2, SPTA1, TMEM64, ZCCHC4, OR6C4, LCE5A, S100G,
KCTD16, PTPRA, CEACAM18, TOMM22, SLC5A11, TBPL2, MGST2, PI16, SCN11A, WDR48, TSPEAR, MRPL34, CRH, MYH3, ERCC1, SCAF11, KLF18, NQO2, ZNF664, OR2AG1, MDFI, ACTL7A, HTR3D, TSPAN32, DPH2,
QTRT2, PTDSS2, NEDD8, NEDD8-MDP1, GMPR2, OR6C68, NAALAD2, RHOQ, OTOA, OPTC, PPP4R3C, SLC16A9, RAG2, OR13G1, GPHA2, FYB1, PDILT, ETDC, SLC22A6, IFNA2, KLHL35, GP6, NANOS2, OR1L4, TCAF1,
MBL2, AADACL4, LENEP, VWC2L, TARDBP, HECW1, RIN1, PARM1, TMED2, ZNF679, NCR3LG1, UGT1A5, DERL2, SMARCA2, SPANXN3, ARHGEF19, DYTN, PRICKLE3, MTG1, MAT2A, ZC3HC1, COPS5, ATP6AP2, OR4C45, CALHM6,
NDUFS2, CMAS, PTX3, TSGA13, IDH1, GFM2, NSA2, KCNJ13, ACADS, MED25, GPSM2, SORBS2, BPHL, PAPOLG, MTRF1L, MAP10, TCHH, GDPD1, FLG2, SAMD9L, PROS1, INTS14, TAFA2, UCHL3, COMMD6,
TMEM273, H1-8, WFDC11, ADIPOR2, ZFP2, KRTAP9-9, KRTAP9-4, PLA2G10, AP3S2, NAMPT, TRIM31, HERC3, GCLM, EWSR1, OR6Y1, HOXD11, ADORA1, CDK19, TAFA1, TMEM212, ERGIC2, AZIN2, AK2, HBD, HSD17B3,
CCDC74B, WDR83OS, CAPN1, KRT28, MDH1B, FASTKD2, CEP295, LAMP1, OR14A2, CCP110, RIT2, SLC25A2, BRS3, GSTT2B, CYP27A1, ST8SIA2, GART, MGAM, OR5F1, TMEM247, UROC1, FABP4, LMAN2L, DCAF4L1, TEX14,
IGBP1C, PRR5L, CALD1, KLRK1, ORAI1, SLC20A1, ABCB8, ZNF723, GPX4, CASC3, PDE11A, GPATCH2, IFITM3, IL17RE, GPR55, HNF4G, POLR2L, AGAP2, ATOH8, UGGT1, LMCD1, HEATR6, SELPLG, VPS45, RNF144B,
DIRAS2, TCN1, CRABP2, PUM2, EXOC8, SCML1, OR6K3, WDR83, TMIGD1, CEACAM5, WASHC4, PDGFRL, GPR142, PIMREG, CFAP91, TRHDE, CILP, RPSA2, KLRC1, IL17D, ERC2, TAAR1, TMEM254, ZNF660, TMEM275,
TIMELESS, AWAT2, OR52E6, NUDT9, WHRN, CLASRP, NPM1, TFAM, PNRC2, UVSSA, SPATA17, CBFB, SOAT2, FOS, YARS2, KRT25, VSIG1, DAW1, DNAJC6, MATR3, KIR2DL4, PAFAH1B2, KCTD13, ASF1A, ARMS2,
GARIN2, ALG9, CPA4, NAV3, CMA1, LTC4S, POMGNT1, REXO2, PCDHAC2, EFCAB10, CCDC34, KRTAP21-1, TRIM63, ITPR3, GALR2, GLT6D1, ARPC2, NUFIP2, PIGU, UNC45B, BCL2L13, SNX1, CIAO2A, TFDP3, SCNN1D,
POLG2, RASGRP3, PMP22, CCDC80, CHCHD5, ARL4A, ZNF276, LRRC69, TTC14, OR2AG2, CCDC181, SPZ1, MYH16, OR5D3, LORICRIN, CAPRIN2, EIF2AK3, KRTAP10-8, OR5P3, TIMM22, ZNF91, S100B, CREB3L3, MRPL36, NRIP2,
VEGFD, TMEM31, HRCT1, DHRS11, SEMA3E, INSL5, CYP2C19, IFIH1, GCA, OR4D9, RNF215, C8A, SPRR4, OLAH, LIPH, GOLGA8K, EXTL1, GYG1, GNG5B, CFAP73, THOC6, GNB5, CTBP2, PUS1, OR8B3,
RNASEK, DDR2, SMOC2, RMDN3, CIMIP2A, ZAR1, RNASE7, NLRP3, COL28A1, XPNPEP1, FDXACB1, TMED7, CD3E, LURAP1L, TRIM49D2, ASB1, CEACAM1, SPRR1A, ZNF211, HOOK2, ZNF701, GRID1, CDC42EP1, NAPEPLD, CCDC83,
WDR24, TUNAR, CYSRT1, NOL6, PTTG1, LURAP1, SLC9A1, BRWD1, ANKFN1, DCDC2B, QTMAN, OR52P1, EDDM3B, PPP1R42, RMND5B, RAB17, TMEM213, VPS72, RYBP, PAPOLA, SNX2, PCOLCE, PGAP6, GNA15, RAB11A,
KRTAP19-1, FGL1, KRTAP13-3, ZDHHC2, TRIM51, DCBLD1, H2AL3, H1-3, ZNF260, SPATA46, SYT14, KRTAP20-3, RTEL1, TBR1, NAALADL2, NUP88, GALNTL5, ADH1A, SIKE1, ZNF543, MRPS14, RSL24D1, PCMT1, SERPINA3, KIF14,
SLC17A1, NDST4, CASP7, SUMF2, MACIR, ZBED3, POLR1B, MYH13, KRTAP20-4, PDLIM5, KRABD1, KRTAP4-2, SIRT5, POC5, CSE1L, CFHR4, MND1, BICDL1, MAP4K5, CPXCR1, CDH15, SLC35D1, CACNA1A, MCM7, NOBOX,
SNRPB2, RAB42, GIMAP4, PTPMT1, RDH13, CDC42BPA, C2CD4D, FNTA, WFDC1, NAT8, FAM228A, PSMB10, LDHAL6B, SPMAP2L, TSPO2, OR2T3, POLR1H, YIPF1, TMA7, MAPK14, ASS1, TMPRSS11F, AAK1, NIP7, INHBE,
RPL3L, PYCR3, CCDC160, NWD1, SEC14L2, OR2T27, TSPYL4, DSE, C1QTNF1, CHEK1, SPANXN2, B3GALT2, JPT1, SPX, ACSS3, RPS7, WASL-DT, SMIM42, ABCD2, DECR1, MT1E, RWDD2B, RHOJ, STS, ZNF879,
ANO7, OR1L8, ZNF70, KDELR2, SPANXA1, SLC31A1, ANGPTL5, ZMYND8, CALM3, RPS19BP1, STARD3NL, SLC39A3, SPANXN5, SLC22A15, HOMER2, RAMAC, MAP2K5, GPATCH1, GHRHR, CCR5, UCMA, CST2, AKAP1, CAMSAP3, RBM19,
SNRNP35, ACKR3, GCDH, BTNL8, AHCY, EXTL3, SLC25A48, DEFB104B, TPSB2, JADE2, TMEM121, FIS1, SSX2, PSME3, MMP12, MYADML2, CD300LF, H2BC18, FICD, COL5A2, COQ2, MYNN, PTGR2, ALPK2, DSG1,
FOXG1, SLC16A12, XPOT, ASB14, PROKR1, RTF1, EDC4, CXCR1, CDK14, OR5AN1, MAGEB3, ANKRD30B, GTPBP8, SUCO, CHRNA9, FBXO10, ZNF461, GLB1L3, ROPN1B, KRTAP4-12, GJD4, IL9, TAAR8, ZMYND11, ZMPSTE24,
TEX28, TKTL1, GPR149, SYCE2, FEM1C, CEPT1, OR9I1, STATH, MAMDC2, RAB27B, ATP5MC2, PIK3R6, VWA5A, RALGAPB, TMEM39A, GDPGP1, GNG5, KDM4E, TSC2, MRO, ZBTB10, FBXO27, RBM15, OR5H14, PHOX2B,
GOLT1B, RECQL, RGS1, PIP4K2C, SEC14L3, PCDHAC1, TAF5, TRMT44, SAGE1, HOATZ, LRFN3, SMARCB1, ST7L, ABI2, PTRHD1, DRC1, GNPDA1, MYOD1, ZNF669, IL31, MYL4, S1PR4, PAFAH1B1, SIDT2, MIER3,
TRIM38, ANP32D, LSM12, OGFR, GPR32, FAM240A, KPRP, PYGL, EML6, SULT2A1, ADGRL4, CGNL1, ZNF324, ACOT1, OR2A2, ERICH5, F7, HAUS1, ATP5F1A, VWC2, WIPF3, SNX21, TNNC2, MICOS10, SEC22B,
COX8A, RND3, SUPT20HL2, RNF181, TMED5, BEST3, H2BC14, SCML4, CYP2R1, TTC19, ZSWIM7, AAR2, TEX50, PIP4P2, FHIP2A, LRRC2, CYB5D2, OR4X1, GLRA3, PRIM1, GNAT1, HMOX1, UBE2C, ADAP1, EXT2,
ASB16, RBM17, TFB1M, SLC25A39, NIPAL4, FOXO3, CAPN2, SRCAP, GPC5, DEFB113, MICAL1, OR13J1, TGM7, EXOC3L2, DNPH1, TP53AIP1, KLF5, ASIC5, NR3C1, SBSPON, TBC1D2, SCARB1, H2AC6, HMOX2, NPBWR2,
ANKRD61, LONP2, ITGB4, ZBTB35, MX1, AMY1B, CLEC10A, RAB6D, ADCY8, BUB1, COX7A2L, TEX261, GPR6, UBE2E3, AKR1B10, TNRC6B, GLI3, SLC10A6, TMEM14C, AGO1, NPIPB6, OR2B6, GH1, AGBL5, TENT5A,
CLEC9A, ADH1B, NAIF1, SLC25A25, TBC1D8, CNOT11, TLCD3B, PPP1R16B, PARP9, DPP10, KCNV2, CFLAR, COMMD4, LYZ, UPK3BL1, RPS21-DT, GATA3, DNPEP, UBE2I, SPMIP9, SPINK1, SDHA, CCDC127, TSHR, HFE,
ERVH48-1, PCDHGC4, ALDH1A2, IGSF22, MAP7D1, ST6GALNAC5, ZNF117, ERV3-1, FRAT1, CCDC9, CD1B, H2AC7, FAM170B, HAL, SEC31B, DKK4, KIR2DS2, ZNF823, RETREG2, OR2B3, SPDYC, COL9A3, OR2A12, COQ10A, RHEBL1,
GAPT, IFNK, SLC6A2, ADGRE2, TYW2, ZNF676, ZNF208, NPIPA5, GP5, SPMIP6, GJB3, MRI1, IFNL3, SGMS2, NLK, MMP28, ATXN7L3B, ALG3, EEF1AKMT4, AFF3, CT47C1, PLEKHM2, NXF2B, TXNRD1, PIK3CA,
VKORC1, ACACB, OR8J3, SOD1, OR10H4, TMEM74, LGALS12, CCDC169-SOHLH2, OR2AK2, CYP4X1, OLFML3, OR5D18, TRNT1, SGCB, DIO2, ANKRD2, GZMK, ZNF681, CREB3L1, LINC02560, POU2F1, TGIF2, SERPINA10, GPD1, PPCDC,
HSH2D, MUC1, DDX25, PUS3, SGSM3, APOBR, PRSS23, DKK2, PI15, SPATC1, RAD52, ERC1, ZBBX, KRTAP4-4, MLNR, RAD21, KRTDAP, ANKHD1-EIF4EBP3, ANKHD1, FEZF2, CERS6, CA12, M1AP, EXOC3, RANGAP1,
PRPF3, OR8G1, TRIML2, SMR3A, OR5AL1, CERCAM, OR5M11, MEIOB, TLCD4-RWDD3, UTP4, ADAMDEC1, LDHA, OR4D6, GCM1, CNN1, POLR3H, DYNLT5, ZSCAN16, UGT2B15, PHC1, H2AC19, PPP5C, ZNF662, OR10K2, BTNL2,
DDX11, CHRNA6, OR2D3, ATF3, SMIM40, NCR1, ZNF160, FILIP1L, ZXDB, PAIP2, RSPH9, PRDX4, COL26A1, PKD1L1, CD70, MARVELD1, BBS2, CASR, MCMBP, SEC23IP, PREB, KRTAP13-4, NAA35, SAMM50, SPACA5B,
SUFU, RNF207, RASL10A, ESX1, PPP1R12C, PRPH2, PCDHA12, PIK3CG, PPP3R1, TSSK1B, RADX, MSANTD3, ASB5, GATA4, NRGN, TMEM176B, NRXN3, CTAGE6, NOP2, LTB4R2, DSG4, FXYD7, DNAJB8, SLX1A, SLX1B,
RNFT1-DT, KLHL11, SMLR1, TAF1D, GPR37L1, CTSK, CLHC1, PPP1CA, RRAD, ACSBG1, SLCO1A2, MACROD2, PLEKHS1, SLC35F4, CALM1, CRKL, PRDM5, MRPS34, TMIGD2, FKBPL, DEFA6, HDAC6, ZNF397, GPR61, OR10W1,
LRRK2, MCCC1, LYG1, CST5, MFF, U2AF2, ATF6, TSHB, MACROH2A2, PRMT9, MRPL42, LCE1D, ZNF510, NIPSNAP3B, TTC24, TTF1, PFDN4, PHF14, SH2D1A, GPR31, SSRP1, MUC5AC, SACS, DYRK4, TOMM20L,
TMEM191C, NR2F2, WDR5B, TDO2, CLK4, PPFIBP2, CSTF1, CADM3, HSPA4L, IL12RB2, PSG5, BTBD18, CTIF, GPR171, NCF1, RPS8, CLXN, SLC25A34, NPIPA8, TPK1, NIPSNAP3A, KRT73, GUCA1B, GID8, PRTFDC1,
CDCA4, ZNF177, GUCY2C, IL11RA, SRPX2, IVD, JARID2, CFAP47, SPMIP10, FRMD1, GPR107, PWWP3A, KRTAP4-1, ZNF780A, IFNA8, SS18L2, POSTN, CNGB1, SIRPB1, OLR1, NT5M, GH2, PCDHGB3, TMEM248, SHOC2,
TREML1, SPG11, CST7, PODXL2, PCDH10, FUCA2, RPL11, KIF18B, CLPP, ANXA13, SOX7, MZB1, C1QBP, WDHD1, GRWD1, NTNG2, STRC, KIRREL2, IGFL1, TMOD1, WDR36, OPN3, SLC26A4, RETNLB, SLC2A5,
FBXL15, ITIH6, TARS1, CHID1, NDUFAF1, PRDM7, SLC13A2, SPINK13, ARMCX5-GPRASP2, COMMD2, OTUB1, HEXIM1, CD6, KRTAP21-2, LILRA2, RAD51, FAM184A, UTRN, ECD, ADGRB1, ART5, MPRIP, LBHD1, OR9Q2, PPP1R10,
DDX60L, IL33R, IL18R1, NPIPB3, NPIPB4, KIR2DS4, UXT, FAM89B, PLAAT2, MAP2K6, RALA, HEY2, OPALIN, DNM3, MRPS9, CAVIN4, TAF1C, CCN5, ROBO2, OR7A5, ASB18, MLLT11, NEU3, ZBP1, CCDC60,
PDZD2, ETDB, ID4, AGK, ROPN1L, TGIF2LY, TGIF2LX, VPS51, CATSPERH, IQCC, SIGLEC12, RPS4X, PI3, ADRA1B, CCNB3, PABPC3, DAPK2, MLC1, LECT2, CCDC171, CDH26, KRTAP7-1, SLFN12, MAST2, IL5,
GSTA3, SYPL2, ZNF749, SCGB2B2, PLPPR5, ARMCX2, FAM229B, TRIM28, RAB29, BTN3A3, TBP, CT45A1, OSBP2, CRACR2A, OVOL3, TEX11, CTSG, DTX2, TPSAB1, SPATA12, DTHD1, CCDC200, HENMT1, SVEP1, CD200,
IDI2, OLIG2, BRMS1L, CGRRF1, STAT2, TPM2, STPG3, ATXN7, WNT2B, MRPS31, NEK8, CMBL, DPYD, NR0B2, KRT72, PPP1R9B, CABP1, MAP3K13, SEL1L, MT2A, BTN3A1, TRNAU1AP, NLRP8, TLR10, HIP1,
MAPRE2, GSTA1, AGMAT, HSFY1, OR8G3, OR51B2, TTC12, RABGEF1, OR6C3, USP17L3, USP17L2, USP17L8, DIP2B, SLC30A3, ZNF582, KGD4, H4C7, TBCE, MPHOSPH9, TXLNB, NCOA3, HADH, TRAK1, OR6P1, HNRNPAB,
SULT1C3, RBMX2, FGL2, AMHR2, PIWIL2, CTSL, TMLHE, CUBN, UGT2A1, ANGPTL4, DARS2, CPB1, TAS2R16, AQP4, MTRF1, GML, POLR2G, PLSCR3, TERF2, SEPTIN14, CELA2B, CSRP3, SIGLEC14, SIGLEC5, GRAP,
SMIM7, SRFBP1, PSPH, FSBP, SPRR2B, KRTAP24-1, OR3A3, OSTN, SMIM18, ATXN7L2, SETDB2, ZCCHC17, PRKD1, MAVS, CLEC20A, ACOT4, HBB, ERLN, NRK, SENP1, MPP2, SPG21, NPR1, EXOC6, OSGIN1,
CDKL1, PIR, KCNE1, KRABD5, HSPH1, FANCI, APOA4, CCDC174, ABHD17C, EYA4, SF3B2, TRIM36, DAND5, CCDC77, KDM5A, PLS1, CD2AP, ANGPTL7, COL15A1, PLA2G15, ZNF732, SESN3, NECTIN2, SPDYE4, DRC11,
OSTC, ZNF546, POP5, SMTNL2, KIF20B, PDE1A, BANP, HARS1, CAV2, GALNT15, YTHDF2, VAMP8, GGCX, PLSCR2, SEZ6L2, E2F6, TUBA4B, RBM25, MOB2, ACTN4, NRDC, PRMT1, HTATSF1, PENK, CKAP2,
NCKAP5, MRFAP1, SBDS, LCN9, SPINT1, ITPRIPL2, NCDN, TMEM63C, DNAJC28, SPICE1, CDKAL1, TMCC2, BCL6, GRIA4, ZNHIT1, MRPL3, APOE, GFRA4, AKR1C3, TMEM168, TMEM150B, NELFCD, CLBA1, SLC39A5, NUP210L,
NXPE4, FAM185A, SLC39A2, GIN1, NSFL1C, NPC2, NAPG, HABP2, OR8K5, LIPT2-AS1, TRIM13, NCK1, DOC2A, DNAJA3, SLC10A2, TMEM100, SSR2, DNAJB13, IL7, GSX1, ARHGAP11A, RBAK-RBAKDN, PNN, PPM1N, BOC,
NMI, KCND3, ZNF710, OR4K5, CFAP300, MAPK6, AQP8, HIRIP3, AIFM2, LARS1, TECRL, MUC17, PNO1, QKI, FBLN5, RNF224, IHO1, GPR119, MT4, ZBTB1, CHGA, HEPACAM2, CDKN2C, CRK, ZGRF1

Set: MAFF
v-maf avian musculoaponeurotic fibrosarcoma oncogene homolog F. The protein encoded by this gene is a basic leucine zipper (bZIP) transcription factor that lacks a transactivation domain. It is known to bind the US-2 DNA element in the promoter of the oxytocin receptor (OTR) gene and most likely heterodimerizes with other leucine zipper-containing proteins to enhance expression of the OTR gene during term pregnancy. The encoded protein can also form homodimers, and since it lacks a transactivation domain, the homodimer may act as a repressor of transcription. This gene may also be involved in the cellular stress response. Multiple transcript variants encoding two different isoforms have been found for this gene. [provided by RefSeq, Jun 2009] (NCBI Entrez Gene Database, 23764)
Link: https://ncbi.nlm.nih.gov/gene/23764
